Organism: Mus musculus
Source: RegNetwork

Targets (839):
Unc5d, Rnf139, Vcpkmt, mmu-miR-1196-3p, Ndst4, Mir802, Spag16, mmu-miR-217-3p, Hoxd8, Rbp2, Rrbp1, Gata3os, mmu-miR-412-3p, Nat1, mmu-miR-191-5p, Osr2, Btf3l4, mmu-miR-450a-2-3p, mmu-miR-3544-3p, 1700123O21Rik, Cep95, Mir3967, Mir6239, Mir6398, Unc5a,
Gm11944, Mir760, mmu-miR-26b-3p, mmu-miR-19b-2-5p, Tspan8, mmu-miR-125b-5p, mmu-miR-101a-3p, mmu-miR-1894-5p, Heca, D130043K22Rik, Sirt1, mmu-miR-1843a-3p, Ptch1, mmu-miR-17-5p, Lyz3, 3110039M20Rik, Orc2, Or5m10, Ddb1, Ky, Bik, Plxna4os1, mmu-miR-344d-1-5p, Mir1904, Ift43,
Ltbp1, Pea15a, Fam131b, mmu-miR-20a-3p, Ccs, Spin1, mmu-miR-5627-3p, mmu-miR-465c-5p, mmu-miR-149-5p, mmu-miR-375-3p, Uckl1os, Mtrr, Mir6379, Jag1, Rhot1, mmu-miR-34b-5p, mmu-miR-1186a, Stom, mmu-miR-3099-3p, mmu-miR-3063-5p, BC030500, mmu-miR-3064-3p, mmu-miR-351-5p, mmu-miR-465a-3p, Mir5128,
Cacna1e, mmu-miR-211-5p, mmu-miR-297a-5p, Gpr176, Mcm9, mmu-miR-216a-5p, Arid5a, Rlig1, Podxl2, Erv3, mmu-miR-3064-5p, mmu-miR-92a-3p, mmu-miR-212-3p, Fnip1, mmu-let-7c-5p, Pan3, Btg1, Wap, Mir2861, mmu-miR-369-5p, mmu-miR-3102-5p, mmu-miR-199a-5p, Mir882, Atic, Kcnk10,
Psph, mmu-miR-125b-1-3p, Dcaf8, mmu-miR-92b-3p, Pum2, Ubxn10, 2410002F23Rik, Colec12, Tmem200c, Traf3ip2, mmu-miR-19b-3p, Chrm2, mmu-miR-1965, Vamp4, mmu-miR-9-5p, Wdr81, Slitrk2, Pcdhb21, Dop1a, Irs4, mmu-miR-377-3p, Txnip, P2ry12, mmu-let-7c-1-3p, Gm17745,
Nudt18, 2210408F21Rik, Snord57, Phf21a, Vasn, Mir19b-1, Fam53c, mmu-miR-3082-5p, Tars2, Slc38a3, mmu-miR-18b-3p, mmu-miR-5626-5p, Lzts2, mmu-miR-326-3p, Efna1, Rmnd5a, mmu-miR-450b-3p, mmu-miR-344-5p, Sugt1, mmu-miR-24-3p, Mir688, Hoxa3, mmu-miR-5621-5p, Mir1902, Lsr,
mmu-miR-10a-5p, mmu-miR-3063-3p, Lgi1, mmu-miR-20a-5p, Mir6240, mmu-miR-3078-3p, Elp2, Tmem179b, 9330162B11Rik, Xrcc6, Mir6393, Snord38a, Igip, Igsf6, Gata3, Sh3bgrl, 4933425B07Rik, mmu-miR-32-3p, mmu-miR-344h-5p, Esrrg, Sf3a3, Dach1, Dhx40, Eif4e3, Vps72,
Zfpm2, Mir18, Sqstm1, Mme, Pfdn6, Cacna1d, mmu-miR-1306-5p, mmu-miR-3060-3p, Bmi1, Fkbp7, Aqp2, Nkx2-1, mmu-miR-450a-5p, Aldh7a1, mmu-miR-150-5p, Atp5mc2, Mir1963, mmu-miR-107-3p, mmu-miR-3058-5p, Cdan1, Aatf, LOC434825, mmu-miR-802-3p, Lcorl, Ezh1,
mmu-miR-145a-3p, mmu-miR-139-5p, BC049762, Tchh, mmu-miR-27b-3p, Ccdc112, Mindy1, Mir130c, Adam12, Tnk2, Mir6341, Pitx2, Mir6388, Mir6362, Col13a1, Kiz, mmu-miR-377-5p, Gm3230, mmu-miR-365-3p, Rfx3, mmu-miR-208a-3p, Magi1, Adamts6, Yap1, mmu-let-7e-5p,
Cracr2b, Crim1, mmu-miR-1955-3p, H2bc6, mmu-miR-106a-3p, mmu-miR-5621-3p, 3110099E03Rik, mmu-miR-30c-2-3p, Clip3, 9030612E09Rik, Ndst3, Mir6419, mmu-miR-760-5p, Sox1, Lcp2, Abi3bp, mmu-miR-365-2-5p, Eif1ax, mmu-miR-18b-5p, mmu-miR-5107-5p, Lrrtm4, Tcf15, Slc26a10, Adm, mmu-miR-143-3p,
mmu-miR-92b-5p, mmu-miR-196a-1-3p, Hapstr2, Lhx9, mmu-miR-883b-3p, A930004D18Rik, mmu-miR-216b-3p, mmu-miR-511-3p, Aldob, 4930523C07Rik, Tbc1d8, Maff, Ddx55, Nle1, Lztfl1, Sesn1, mmu-miR-23b-5p, Cxxc4, Mir718, mmu-miR-802-5p, mmu-miR-1b-3p, mmu-miR-7a-5p, Ankfn1, mmu-miR-30c-1-3p, mmu-miR-883b-5p,
mmu-miR-744-5p, mmu-miR-188-3p, Trim23, Magea13, Rpp25l, mmu-miR-135a-5p, mmu-miR-30c-5p, mmu-miR-219-5p, Usp25, Mir6538, mmu-miR-20b-5p, Or5g27, Tmf1, Tmem35a, Tmem218, mmu-miR-5107-3p, Pcdhb22, Tbc1d17, Rorc, Mir5136, Stx16, mmu-miR-673-5p, Mir1195, Or52b1, mmu-miR-3078-5p,
Itpripl1, Pstpip1, mmu-miR-125a-3p, mmu-miR-216b-5p, Gpc4, Synj1, Kifc1, mmu-miR-455-5p, C1qtnf9, Atxn7l1, 4930539J05Rik, mmu-miR-191-3p, Cables1, Lhx1os, Mir5113, Sox6, Ndufb2, Hivep2, Phlpp1, mmu-miR-3072-3p, Mir32, mmu-miR-21a-3p, Cops7b, Pik3ip1, Nfatc1,
Psd3, Ei24, mmu-miR-465b-3p, mmu-miR-671-5p, mmu-miR-511-5p, Mir6541, Exosc9, Tbx15, Hoxa10, Irf4, Btbd19, Mir687, mmu-miR-3059-3p, mmu-miR-3095-5p, Gpr18, Lrrc52, Neu2, mmu-miR-3098-3p, Syvn1, Krt86, Myoz2, mmu-miR-216a-3p, mmu-miR-450b-5p, mmu-miR-139-3p, Kdm8,
Rps15a, Adgrf5, 4930511A02Rik, 4921504A21Rik, Esam, Dgkk, Natd1, mmu-miR-1982.2-3p, mmu-miR-3072-5p, Mrpl53, Mir17, mmu-miR-1b-5p, Taf2, Zdhhc17, Brd4, Ncoa2, mmu-miR-23b-3p, mmu-miR-3066-3p, mmu-miR-92a-2-5p, mmu-miR-150-3p, Ankrd63, Phf12, Myocd, Supt4a, Crct1,
Sod3, 9330111N05Rik, Paip2b, Wbp2nl, mmu-miR-101a-5p, Tfap4, Gadd45a, Chrm4, mmu-miR-3084-5p, Patl2, Erbin, Camta1, Foxp2, mmu-miR-100-3p, Mrps33, Mir503hg, Heatr3, Pigc, mmu-miR-541-3p, Rpa2, mmu-miR-1982-5p, mmu-miR-409-5p, Zic4, mmu-miR-188-5p, mmu-miR-99b-5p,
Tnrc18, Mfsd11, Bco2, mmu-let-7g-5p, mmu-miR-217-5p, Enpp2, Chchd7, mmu-miR-351-3p, mmu-miR-100-5p, Smurf2, Kremen1, Mecom, mmu-miR-384-3p, mmu-miR-452-3p, mmu-miR-3098-5p, Mir20a, Slc39a10, mmu-miR-471-5p, mmu-miR-1968-5p, Mir6355, Mir5118, Mir378a, mmu-miR-34b-3p, Cep83, Cd2ap,
Gcat, Dusp3, Tor1aip2, Nfix, Mir30c-1, Fmo6, Mir133c, Pole3, mmu-miR-3067-5p, Dctn5, Dock11, Mir467g, Or5m11b, Cdh16, Amer1, mmu-miR-1196-5p, mmu-miR-1955-5p, Mir6374, Gprc5c, Tfdp2, mmu-miR-465c-3p, mmu-miR-326-5p, Pitpnc1, Klhl38, Eif4ebp2,
Ikzf2, mmu-miR-3103-5p, mmu-miR-3074-1-3p, Cdk5r1, mmu-miR-19a-5p, Dynlrb2, Onecut2, Mir1955, Meis1, mmu-miR-18a-5p, Mir705, Irf2bpl, Cntn1, Igfbp1, Ctxn3, mmu-miR-425-5p, Mir6353, mmu-miR-1247-5p, Nlgn2, Or51f5, mmu-miR-6537-3p, Lmna, Snord110, mmu-miR-3084-3p, Vezt,
Runx2, Gm10494, Mir6402, 1700027I24Rik, Ift122, mmu-miR-410-5p, mmu-miR-425-3p, Dlg1, Polr2l, mmu-miR-5626-3p, Vcan, Igf2bp3, Rictor, mmu-miR-19a-3p, Gm5176, Sox3, Timp1, mmu-miR-3102-3p.2-3p, 7420701I03Rik, Disp3, Mir697, Maml3, Nos1ap, Hectd2os, mmu-miR-20b-3p,
Tcf20, Kif20a, Sp8, mmu-miR-3058-3p, Prrx1, Junb, mmu-miR-212-5p, mmu-miR-99a-5p, mmu-miR-142-3p, Hoxb4, Cep120, A430035B10Rik, Wdfy1, Msc, mmu-miR-17-3p, Vamp5, Peli2, Eml1, mmu-miR-760-3p, Minpp1, mmu-miR-877-3p, Mxra8, Mir10a, Bahcc1, Hepacam2,
Birc3, Plcb2, Sfr1, mmu-miR-1894-3p, Fam3b, mmu-miR-3089-3p, Foxp1, Mir713, mmu-miR-744-3p, mmu-miR-19b-1-5p, Mir3473b, Rexo1, mmu-miR-471-3p, Tyw2, Armcx3, mmu-miR-5115, Pigb, Arfgef1, Trmt13, Gpr87, mmu-miR-208b-5p, Kifc2, Mir6410, mmu-miR-542-3p, mmu-miR-106a-5p,
Lhpp, Spata20, mmu-miR-92a-1-5p, Avl9, Wnt2b, mmu-miR-10a-3p, Dlx6os2, Slc43a1, mmu-miR-18a-3p, Baz2b, Mir467f, mmu-miR-3103-3p, mmu-miR-145a-5p, Dleu2, 1700010K23Rik, Gm10791, mmu-miR-9-3p, mmu-miR-132-5p, Krtap1-4, mmu-miR-124-5p, Tnfrsf1a, Mir484, Igf1r, Thra, mmu-miR-3059-5p,
Pax6os1, mmu-miR-504-3p, mmu-miR-24-1-5p, mmu-miR-6540-5p, Rin2, mmu-miR-21a-5p, Mir704, mmu-miR-149-3p, Mir3966, Srpx, Mir1971, mmu-miR-3074-5p, Gpr137c, mmu-miR-99b-3p, mmu-miR-218-2-3p, Gfi1b, mmu-miR-132-3p, Acp2, Mir1b, Smad7, mmu-miR-26b-5p, Tgfbrap1, Mir5114, Kifc5b, mmu-miR-143-5p,
Tmem278, Ptcra, Mir710, mmu-miR-3082-3p, Sprr4, mmu-miR-3066-5p, 4932412D23Rik, Phlda1, mmu-miR-673-3p, Tas2r138, Maml1, Mir5112, Dock9, Hoxa6, Rnf39, Khnyn, mmu-miR-532-3p, Kcnb2, mmu-miR-496a-5p, Slc37a3, Pcdhgb2, mmu-miR-375-5p, Satb2, Mir681, Skap1,
Cpa2, mmu-miR-452-5p, mmu-miR-344-3p, mmu-miR-3088-5p, mmu-miR-1968-3p, 4930414N06Rik, Krtap1-5, mmu-miR-496a-3p, mmu-miR-3099-5p, Tef, Dgkz, Tasor, Kctd13, Pcdhb18, mmu-miR-1982.1-3p, Mir19a, Itpkb, Mlh3, Ccdc92, mmu-miR-6540-3p, mmu-miR-204-3p, Nhsl2, mmu-miR-504-5p, Insr, mmu-miR-1247-3p,
Mmp9, Scai, Dgkb, mmu-miR-32-5p, Mpp4, Mir17hg, mmu-miR-34c-3p, mmu-miR-211-3p, Gm5089, Vps39, 4931419H13Rik, Ahsg, mmu-miR-465a-5p, A330023F24Rik, Vgll3, mmu-miR-5627-5p, Snord88a, Chn1, Pip4p1, Akap9, Lef1, Ifitm10, Mir6360, Krt15, mmu-miR-455-3p,
mmu-miR-34c-5p, Or52b4, AV051173, Ascl4, mmu-miR-219-2-3p, Zfp366, 4933429K18Rik, mmu-miR-3102-5p.2-5p, mmu-miR-872-3p, mmu-miR-107-5p, Hoxb3, Smc3, mmu-miR-448-3p, mmu-miR-542-5p, mmu-miR-409-3p, Or10j5, mmu-miR-3471, Hexim1, mmu-miR-34a-5p, Itgb7, Ube2h, Top3a, Mir3072, Sox21, Mir3063,
mmu-miR-3544-5p, mmu-miR-125a-5p, Celf2, Retreg2, Khdrbs2, Gm10637, Tbx4, mmu-miR-3089-5p, mmu-miR-1843a-5p, mmu-miR-99a-3p, Gabra1, U2af1l4, Sertad4, mmu-miR-412-5p, mmu-miR-196a-2-3p, mmu-miR-208b-3p, Rims2, Or4c12, mmu-miR-34a-3p, 2500004C02Rik, Col5a2, Or4d11, mmu-miR-410-3p, Tmem50a, Plau,
Kcnip2, Gm11529, Mir6352, mmu-miR-124-3p, Mir2139, Szt2, Mbd5, A330033J07Rik, Dach2, Zfp277, Snord88c, Sema3b, Mir6406, Mir6414, Tyro3, mmu-miR-7a-1-3p, mmu-miR-3074-2-3p, Ipcef1, Mir3102, Mir92-1, Dnaaf6, Dleu7, Slc25a21, Rnase1, Tll1,
mmu-miR-3060-5p, mmu-miR-218-5p, mmu-miR-3088-3p, Mir5116, mmu-miR-3102-3p, Coro6, Dlx1as, Gm16702, mmu-miR-671-3p, mmu-let-7g-3p, Ap3b2, mmu-miR-196a-5p, mmu-miR-450a-1-3p, Qser1, Mir721, Gm9871, 4930412B13Rik, Cirsr, Or5g29, Ypel5, mmu-miR-465b-5p, mmu-let-7e-3p, Mir207, mmu-miR-6537-5p, mmu-miR-344h-3p,
mmu-miR-27b-5p, Snora23, Bscl2, Zfhx3, Crkl, Ubald1, Zbtb22, Rps15a-ps4, mmu-miR-135a-1-3p, 9330159F19Rik, Mir5126, Uspl1, Tmem100, Scrn2, 4732471J01Rik, Scaper, Tgif2, Mir5709, Gemin4, Id2, Cpa1, Pinx1, Aff1, Or5m5, mmu-miR-199a-3p,
mmu-miR-204-5p, mmu-miR-142-5p, Dnajc17, Il22ra1, mmu-miR-3067-3p, Mir6411, mmu-miR-5132-5p, Phtf1, Mras, mmu-miR-5132-3p, Nog, Siah1a, Msmp, mmu-miR-1306-3p, B930092H01Rik, Hbp1, mmu-miR-532-5p, mmu-miR-344d-3p, mmu-miR-369-3p, Slc4a1, Pcdh10, Gpr52, mmu-miR-872-5p, Ccdc97, mmu-miR-541-5p,
Utp25, Mir3960, mmu-miR-448-5p, Mir1942, Tbcc, Mir5046, Mir3964, Foxo1, Prox1, Tfap2a, mmu-miR-208a-5p, mmu-miR-384-5p, Prdx6, Frmd8

Regulator: Foxo4 (forkhead box O4)
